GO term: threonine racemase activity
Species: Bos taurus
Database: Gene Ontology annotations
Description: Catalysis of the reaction: L-threonine = D-threonine.
Identifier: GO:0018114
Parent terms: is a amino-acid racemase activity
Aspect: molecular function
Evidence codes: IEA electronic annotation

Genes annotated directly (1):
- SRR (serine racemase): enables, IEA
